Organism: Rattus norvegicus
Source: miEAA, miRBase Seed family mature

microRNAs (1):
rno-miR-3552

microRNA set: GGCUGCA
